Organism: Homo sapiens
Source: Harmonizome dataset COMPARTMENTS Text-mining Protein Localization Evidence Scores
Set type: cellular component
Association: protein-cellular component associations from automated text-mining of biomedical literature
Measurement: association by text-mining

Genes (221):
CTRL, POMP, PSME4, PSME3, PSMB10, PSMB5, SLC5A7, PSMD4, ADAMTS2, PSME1, UBE2H, PAAF1, PSMD14, PSMD3, PSME2, PSMB1, PSMA6, UCHL5, ADRM1, USP14, DCD, PSMA4, PSMA5, PSMG4, HSP90AA1,
HLA-B, PSMA3, PSMA7, PSMA1, PSMD7, CAPN2, DNAH8, PSMC4, KPLCE, PSMB4, PSMC5, PSMF1, CSN1S1, THRB, NFKBIA, PSMG3, PSMB11, HYKK, FBXO32, PSMA2, ZPBP2, HSPA4, CLPP, PSMB8, MRPL19,
ASB10, TP53, UBE2E2, UBL3, CLPX, NOB1, USP5, UBE2D2, BLMH, CTSB, PSMC1, GSDMA, PUS10, PSMD11, LAP3, NAA30, ODC1, UBAC1, PSMB9, CHRNB4, DNAJA1, CASP3, PSMD9, LYZ, RCHY1,
BUD23, DNAJB1, TRIM13, TBXT, HSPA8, MOCOS, GSDMB, PSMC3, USP2, PSMB7, EPM2A, MDM2, PSMD8, CYP2E1, UBQLN4, PTP4A1, YIPF1, FBXO25, MSRA, UBE2L3, UBB, CSN2, HIBCH, PSMB3, SLC13A4,
CAST, UBE2D3, UBA1, NQO1, USP47, CHRNA3, PUM1, RNF138, PSMB2, UBE2A, MRAP, PTMS, CHRNA5, NHLRC1, RAD23A, CTSL, NACC1, DDX42, NAA50, CASS4, SERPINB5, USP8, CDYL, VCP, YBX1,
SNIP1, BAG6, UBC, PARP1, ELANE, PPME1, CAPN3, PSMB6, HSPD1, PSMC6, TPP2, RPS27A, PSMC2, IGKV1-17, OAZ1, GRK3, DUSP12, UBE2I, SMURF2, LARGE2, POP5, CRBN, DDI1, EIF4EBP1, ATXN3,
CYP2C19, AKR1A1, SEM1, POLH, ZNF197, H3C11, H3C12, H3C2, H3C7, H3C4, H3C8, BAX, MAPT, COPS5, ATXN1, INS, FREM2, USP7, CTSS, DPP7, UBE2S, DUSP8, UBE2D4, NQO2, IKZF3,
TAT, TPT1, OAZ2, ORM1, FOXO1, POLR1A, ALAD, RNF31, CDKN1A, UBE2E1, ZPBP, EVC, ORMDL3, CANX, HOXA2, UBA52, H3C6, H3C10, H3C3, ATP5MC1, CTSD, PRELP, ACO2, RAD18, PROP1,
HDAC6, UBE2B, CCT5, SOD2, EIF3F, SF3A1, UBE2T, NOP53, H3C1, CCND1, NUB1, DHFR, PSG5, IGF1, CRYZ, IREB2, ATAD2, HUWE1, AKT1, BRDT, HIPK3

Gene list: proteasome core complex
A multisubunit barrel shaped endoprotease complex, which is the core of the proteasome complex. (Gene Ontology, GO_0005839)
